Gene set: mitotic spindle elongation
Species: Homo sapiens
Database: Harmonizome dataset GO Biological Process Annotations 2025
Description: The cell cycle process in which the distance is lengthened between poles of the spindle. Spindle elongation begins during prophase and ends during anaphase B. (Gene Ontology, GO_0000022)
Link: http://amigo.geneontology.org/amigo/term/GO:0000022
Set type: biological process
Association: gene-biological process associations from curated gene annotations
Measurement: association by literature curation

Genes (11):
- PRC1 (protein regulator of cytokinesis 1)
- INCENP (inner centromere protein)
- KIF4A (kinesin family member 4A)
- AURKB (aurora kinase B)
- AURKC (aurora kinase C)
- RACGAP1 (Rac GTPase activating protein 1)
- MAP10 (microtubule associated protein 10)
- BIRC5 (baculoviral IAP repeat containing 5)
- KIF4B (kinesin family member 4B)
- KIF23 (kinesin family member 23)
- CDCA8 (cell division cycle associated 8)
